Curated Gene Ontology annotations of one organism
Evidence codes: IDA direct assay; IEP expression pattern

hydroxycinnamoyltransferase activity (molecular function, GO:0050734)
- HCT1 (Hydroxycinnamoyl-CoA:piscidic acid hydroxycinnamoyltransferase): enables, IDA PMID:31069522

phenylpropanoid metabolic process (biological process, GO:0009698)
- HCT1: involved in, IDA PMID:31069522

response to UV (biological process, GO:0009411)
- HCT1: involved in, IEP PMID:21188383

response to jasmonic acid (biological process, GO:0009753)
- HCT1: involved in, IEP PMID:21188383

response to salicylic acid (biological process, GO:0009751)
- HCT1: involved in, IEP PMID:21188383

Organism: Actaea racemosa
